Organism: Homo sapiens
Source: CellMarker 2.0
Tissue: Lung
Condition: Non-small Cell Lung Cancer

Marker genes (11):
- STAT6 (signal transducer and activator of transcription 6): experiment (PMID 32699181)
- MRC1 (mannose receptor C-type 1): reported as CD206; experiment (PMID 32580738, 32973129)
- CD209 (CD209 molecule): experiment (PMID 32699181)
- CD163 (CD163 molecule): experiment (PMID 32580738)
- SOCS3 (suppressor of cytokine signaling 3): experiment (PMID 32699181)
- ADORA3 (adenosine A3 receptor): experiment (PMID 32699181)
- IL10 (interleukin 10): experiment (PMID 32699181)
- ARG1 (arginase 1): experiment (PMID 31282941)
- MMP12 (matrix metallopeptidase 12): experiment (PMID 32699181)
- CD68 (CD68 molecule): experiment (PMID 32699134)
- IRF4 (interferon regulatory factor 4): experiment (PMID 32699181)

Cell type: M2 macrophage, Lung, Non-small Cell Lung Cancer
Cell Ontology: CL:0000890
Papers: Suppressed immune microenvironment and repertoire in brain metastases from patients with resected non-small-cell lung cancer. Annals of oncology : official journal of the European Society for Medical 2019 (PMID 31282941) | Single-cell transcriptome and antigen-immunoglobin analysis reveals the diversity of B cell in non-small cell lung cancer. Genome biology 2020 (PMID 32580738) | Spatial Density and Distribution of Tumor-Associated Macrophages Predict Survival in Non-Small Cell Lung Carcinoma. Cancer research 2020 (PMID 32699134) | M1 hot tumor-associated macrophages boost tissue-resident memory T cells infiltration and survival in human lung cancer. Journal for immunotherapy of cancer 2020 (PMID 32699181) | Bone morphogenetic protein 7 promotes resistance to immunotherapy. Nature communications 2020 (PMID 32973129)
